Organism: Homo sapiens
Source: LncTarD

Negatively regulated targets (1):
- PPARGC1A (PPARG coactivator 1 alpha): Pancreatic ductal adenocarcinoma, cell growth(+);cell invasion(+);cell viability(+); PMID 34158490

Regulator (lncRNA or gene): LINC00842 (long independently transcribed non-coding RNA 842)
